Terrapene ornata: curated Gene Ontology annotations
Source: UniProt-GOA
Evidence codes: ISS sequence or structural similarity

mitochondrial inner membrane (cellular component, GO:0005743)
- MT-CYB (Cytochrome b): located in, ISS
